# 3-methylcrotonyl-CoA carboxylase deficiency

Organism: Rattus norvegicus
Source: Rat Genome Database disease ontology annotations
Evidence codes: ISO sequence orthology

An amino acid metabolic disorder that is classified by inadequate levels of the enzyme 3-methylcrotonyl-CoA carboxylase that helps break down proteins containing the amino acid leucine. This disease has symptom muscular hypotonia (weak muscle tone), has symptom muscular atrophy, has symptom feeding difficulties, has symptom recurrent episodes of vomiting and diarrhea, and has symptom lethargy.

Genes annotated directly (2):
- Mccc1 (methylcrotonyl-CoA carboxylase subunit 1): ISO from ClinVar PMID:17576681
- Mccc2 (methylcrotonyl-CoA carboxylase subunit 2): ISO from ClinVar PMID:11181649

Identifier: DOID:0050710
Synonyms: 3-MCC deficiency; 3MCC deficiency; 3-methylcrotonyl-Coenzyme A carboxylase deficiency; 3-Methylcrotonylglycinuria; BMCC deficiency; Deficiency of Methylcrotonoyl-Coa Carboxylase
Parent terms: is a autosomal recessive disease; is a muscle tissue disease; is a urea cycle disorder
Child terms with annotated genes: 3-methylcrotonyl-CoA carboxylase 1 deficiency (1); 3-methylcrotonyl-CoA carboxylase 2 deficiency (1)
